MIR1206 (Homo sapiens): relations recorded in curated interaction databases

MIR1206 interacts with FOXP3 (IntAct) [PMID 25712342].